# Osteoblast, Bone marrow, Leukemia

Organism: Mus musculus
Source: CellMarker 2.0
Tissue: Bone marrow
Condition: Leukemia

Marker genes (2):
- Pbglap: experiment (PMID 31130381)
- Bglap (bone gamma carboxyglutamate protein): experiment (PMID 31130381)

Cell Ontology: CL:0000062
Papers: A cellular taxonomy of the bone marrow stroma in homeostasis and leukemia. Cell 2019 (PMID 31130381)
